Organism: Homo sapiens
Source: Enrichr library GWAS Catalog 2025
Set type: genes mapped to variants associated with a trait
Resource: https://www.ebi.ac.uk/gwas

Genes (75):
- ABHD17C (abhydrolase domain containing 17C, depalmitoylase)
- ADRB1 (adrenoceptor beta 1)
- AKAP13 (A-kinase anchoring protein 13)
- APOLD1 (apolipoprotein L domain containing 1)
- ARHGAP42 (Rho GTPase activating protein 42)
- ATP2B1 (ATPase plasma membrane Ca2+ transporting 1)
- BCAS3 (BCAS3 microtubule associated cell migration factor)
- CABCOCO1 (ciliary associated calcium binding coiled-coil 1)
- CACNB2 (calcium voltage-gated channel auxiliary subunit beta 2)
- CASZ1 (castor zinc finger 1)
- CCNE1 (cyclin E1)
- CDC25A (cell division cycle 25A)
- CHMP1A (charged multivesicular body protein 1A)
- CLCN6 (Cl-/H+ antiporter 6)
- CMIP (c-Maf inducing protein)
- CPSF6 (cleavage and polyadenylation specific factor 6)
- CREB3L1 (cAMP responsive element binding protein 3 like 1)
- CSK (C-terminal Src kinase)
- CYP11B2 (cytochrome P450 family 11 subfamily B member 2)
- DACH1 (dachshund family transcription factor 1)
- ENPEP (glutamyl aminopeptidase)
- ERI1 (exoribonuclease 1)
- FAM186A (family with sequence similarity 186 member A)
- FBN2 (fibrillin 2)
- FES (FES proto-oncogene, tyrosine kinase)
- FGF5 (fibroblast growth factor 5)
- FGF9 (fibroblast growth factor 9)
- FTO (FTO alpha-ketoglutarate dependent dioxygenase)
- GATA4 (GATA binding protein 4)
- GMDS (GDP-mannose 4,6-dehydratase)
- GUCY1A1 (guanylate cyclase 1 soluble subunit alpha 1)
- H4C3 (H4 clustered histone 3)
- INSR (insulin receptor)
- JPH2 (junctophilin 2)
- KCNK3 (potassium two pore domain channel subfamily K member 3)
- KDM2B (lysine demethylase 2B)
- MECOM (MDS1 and EVI1 complex locus)
- MOV10 (Mov10 RNA helicase)
- MPPED2 (metallophosphoesterase domain containing 2)
- MSRA (methionine sulfoxide reductase A)
- NFATC2 (nuclear factor of activated T cells 2)
- NOS3 (nitric oxide synthase 3)
- NPNT (nephronectin)
- NRIP1 (nuclear receptor interacting protein 1)
- OR4A15 (olfactory receptor family 4 subfamily A member 15)
- OR4A5 (olfactory receptor family 4 subfamily A member 5)
- OVOL1 (ovo like transcriptional repressor 1)
- PDE8A (phosphodiesterase 8A)
- PDILT (protein disulfide isomerase like, testis expressed)
- PLCB1 (phospholipase C beta 1)
- PLEKHG1 (pleckstrin homology and RhoGEF domain containing G1)
- PPP4C (protein phosphatase 4 catalytic subunit)
- PTPN11 (protein tyrosine phosphatase non-receptor type 11)
- PURG (purine rich element binding protein G)
- RGL3 (ral guanine nucleotide dissociation stimulator like 3)
- RXFP2 (relaxin family peptide receptor 2)
- SEPTIN9 (septin 9)
- SH2B3 (SH2B adaptor protein 3)
- SLC2A4 (solute carrier family 2 member 4)
- SLC4A7 (solute carrier family 4 member 7)
- SLC7A1 (solute carrier family 7 member 1)
- SORCS3 (sortilin related VPS10 domain containing receptor 3)
- SOS2 (SOS Ras/Rho guanine nucleotide exchange factor 2)
- SOX6 (SRY-box transcription factor 6)
- SPI1 (Spi-1 proto-oncogene)
- SWAP70 (switching B cell complex subunit SWAP70)
- TCF21 (transcription factor 21)
- TRIM49B (tripartite motif containing 49B)
- USP38 (ubiquitin specific peptidase 38)
- VDR (vitamin D receptor)
- WNT2B (Wnt family member 2B)
- WT1 (WT1 transcription factor)
- ZEB2 (zinc finger E-box binding homeobox 2)
- ZNF318 (zinc finger protein 318)
- ZNF831 (zinc finger protein 831)

Gene list: MEDICATION USE (DIURETICS)
